# hsa-miR-3129-3p

Organism: Homo sapiens
Source: Harmonizome dataset TargetScan Predicted Nonconserved microRNA Targets
Set type: microRNA
Association: target gene-microRNA associations predicted using nonconserved miRNA seed sequences
Measurement: association by computational motif search

Genes (410):
SPATA18, C2orf69, BIVM-ERCC5, MANEA, ZFP28, SLC35D2, MARCHF5, NR3C1, SRSF11, ETNK1, EPHA3, TTF2, ZNF311, NIPSNAP3B, PTGR1, GRB14, IL20, JKAMP, ERCC5, HNRNPK, CLDN16, NIPAL1, CCP110, TLR8, UBE3C,
ZNF626, PKDCC, NDUFS1, SLC5A9, ACSS3, DLC1, NADK2, SLC45A2, SLC33A1, ABHD5, ASB9, HS6ST2, YME1L1, RASSF3, STEAP2, GAD2, ZNF41, MYO19, MORN2, DYNC1I2, TEX12, TTC8, RUMY4, CROT, LRRIQ3,
LIMD2, LINC02877, HACD1, LEMD3, TMCO1, SLC6A15, ABCG2, BPGM, KIAA0825, PUS7, PMS1, CUL4A, TMTC3, ARMCX1, PCDHB7, SGPP1, DSG2, PRRG4, RNF34, PDC, HACE1, ZNF223, TRPC1, STAT5B, ELOVL5,
LRRC17, HESX1, C8A, ZNF493, UBE2E1, SOX17, RUMY1, KRTAP4-8, SOWAHA, RNASE7, ZNF658, PCDHB10, INTS8, SNX27, RUMY2, TMPRSS11A, CISD2, SPARC, EIF4ENIF1, LHX9, IGF1, STAR, CD164, SLC16A7, U2SURP,
OXCT1, TMEM74, RB1, OXLD1, SPP1, SEMA3E, GNPNAT1, TUBB2B, ETV1, RAB33B, PUDP, SHISA9, MDGA2, TMED2, CLECL1, BDP1, NDUFAF6, DOK5, ESS2, PFAS, TRMT10A, MBIP, BET1, CCDC152, CHAMP1,
ACER3, WAPL, ST20-MTHFS, HMCN1, RRM2B, TCP1, ECPAS, SLC19A4P, RBMXL3, HPRT1, NEK4, MTHFS, LRRN1, CAPZA2, ITGAE, TTI1, NAB1, PHF5A, LRCH1, PAPOLB, APRG1, GLIPR1, IKZF4, MED7, WASHC5,
CRBN, AGMO, MRTFB, LEPR, SLC25A31, CRHBP, ZC3H12C, TMEM69, NECAB1, RHOBTB3, DNAJC18, LCA5, SETX, CLEC7A, GANC, MCF2, CYP3A4, SACS, TIPRL, KERA, MRPS10, RNF111, NIPSNAP3A, NLGN2, KBTBD7,
NIFK, CSRNP3, PPM1A, TMEM161B, ANKIB1, IL6, DPYS, ZNF107, WDR3, C7orf57, CADPS2, NIN, C9, COL24A1, LEPROT, KRTAP26-1, AHR, VBP1, ENTHD1, CCPG1, IFNA8, DCAF4L2, LOC389831, TRIM33, CBR4,
ARL6IP5, SCD5, MBNL2, CRACD, TNPO1, METTL15, ANKRD6, ST8SIA4, ANKRD34B, PPIL1, IFIT1, ELOVL2, SUSD1, ARF4, BHLHE41, CYP4A11, EMSY, SIRT5, ERRFI1, AGTR1, LAPTM5, PTPRK, HNF1B, CBLN4, MFN1,
H2AJ, GNE, CCL4L1, CCL4L2, ALG10, IGSF8, ILDR1, TRIM55, PROSER2, MMP2, CDIN1, SCRN3, RFPL1, ERICH3, KCTD3, SPTB, CLMP, ZNF28, SLC44A3, ANKRD39, ATRX, AGK, ZNF280D, TDP1, CRYZ,
MYSM1, C3AR1, GNAI3, CHORDC1, DEPDC1B, MIER3, AGBL5, RGS13, UPRT, ALG10B, INTS7, BBS7, PRMT6, CCL4, FMO5, DUSP11, DDX3Y, ATP5F1A, ZNF619, SPOPL, MUC15, AKAP10, NDFIP2, ZSCAN5A, GIN1,
TRIM23, PYHIN1, CD96, FPGT, LHCGR, B4GALT4, RBKS, REEP5, ZNF611, VEPH1, TET2, FKBP5, BMP3, S1PR3, MPHOSPH8, TRIM73, RTN3, TRIM74, KCNIP4, CNTNAP3B, EFCAB5, HSD17B12, UBXN7, LNPK, SAP30,
PAPSS1, GCNT2, SELENOT, ERO1A, UBA5, CDYL, KLRF1, WDR47, RAB40A, UTP23, NUP50, SLC25A27, EYA1, SMCO1, ADGRV1, RIPOR3, BRCA2, SKP1, STOX1, SLC6A4, ADH4, CLIC6, RLIM, GLRB, C16orf54,
TM4SF20, BCOR, MAMLD1, SGIP1, FRK, SLC6A16, GLRA3, NUP205, MCF2L2, MAP7D2, TMEM144, GNA12, CDC42, DNAI4, FNIP1, GRAMD1C, USO1, GORAB, DNMT3A, FCER1A, NKX3-1, CDK12, CXCL1, DNAJC25, SLC25A53,
ESM1, XKR9, TRIP11, DMRTB1, MACF1, LGI2, MNDA, SLITRK2, PAPOLG, CD3G, DSCR4, LRRC31, SIAH2, TUBGCP3, SLC35A5, AHNAK, SREK1IP1, ANKHD1, MED23, PAQR3, SPOCK1, TIMM23, ZXDA, RUNDC1, RIT2,
AGO4, ZNF382, LYSMD3, MYBL1, DDX60L, ZNF292, KIAA1549L, MS4A1, ALG13, RAD51B, ETNPPL, C1QTNF2, GALNT3, BTLA, SLC4A8, CASP2, AGXT2, MATCAP2, CREM, COL19A1, F9, SGMS1, HNRNPH3, MEX3C, DTHD1,
BEST3, GOLGA6L1, LYPLA1, FGF12, PPFIA2, APOL4, C4orf46, N4BP2L2, UFL1, TMEM47

Link: http://www.targetscan.org/cgi-bin/targetscan/vert_70/targetscan.cgi?mirg=hsa-miR-3129-3p
